# learning disability

Organism: Xenopus tropicalis
Source: Alliance of Genome Resources disease annotations
Evidence codes: IEA electronic annotation

A specific developmental disorder that involves difficulty in scholastic skills such as reading, writing, spelling, reasoning, recalling and/or organizing information resulting from the brain's inability to receive and process information.

Associated genes (3):
- elavl4 (ELAV like neuron-specific RNA binding protein 4): marker via orthology, IEA based on Elavl4 (Rno)
- ikbkg (inhibitor of nuclear factor kappa B kinase subunit gamma): implicated via orthology, IEA based on IKBKG (Hsa)
- meis2 (Meis homeobox 2): implicated via orthology, IEA based on MEIS2 (Hsa)

Further genes annotated to more specific terms (12):
orai1 dcdc2 syn1 cntnap2 dclk1 dnaaf4 foxp2 dclk2 rnf168 stim1 drd4 dcx

Identifier: DOID:8927
Synonyms: academic skill disorder; adult learning disorder; adult learning disorders; Developmental Academic Disorder; Developmental Academic Disorders; Developmental Disorders of Scholastic Skills
Parent terms: is a specific developmental disorder; is a communication disorder; is a Neurodevelopmental Disorders
Child terms with annotated genes: Riddle syndrome (1); reading disorder (10); Epilepsy, X-linked, with or without impaired intellectual development and dysmorphic features (1)
